Organism: Homo sapiens
Source: Harmonizome dataset PFOCR Pathway Figure Associations 2024
Set type: pathway
Association: protein-pathway associations extracted from figures in published literature
Measurement: association by literature curation

Genes (13):
TBK1, ATM, CDK2, CDK1, RAD50, ATR, WEE1, IL15, IRF3, CGAS, CXCL10, SSB, CCL5

Gene list: PMC10536053__F4
Targeting DNA Damage Repair and Immune Checkpoint Proteins for Optimizing the Treatment of Endometrial Cancer (Pathway Figure Optical Character Recognition, )
Study: PMC10536053
Link: https://pfocr.wikipathways.org/figures/PMC10536053__F4.html
